# tranylcypromine

Organism: Homo sapiens
Source: DrugCentral

Targets (11):
- CYP8B1 (cytochrome P450 family 8 subfamily B member 1): pIC50 5.11; enzyme
- CYP2B6 (cytochrome P450 family 2 subfamily B member 6): pIC50 5.16; enzyme
- MAOB (monoamine oxidase B): inhibitor; mechanism of action; pIC50 7.48; enzyme
- KDM1B (lysine demethylase 1B): pIC50 4.46; enzyme
- MAOA (monoamine oxidase A): pIC50 6.62; enzyme
- HTR1A (5-hydroxytryptamine receptor 1A): pKi 5.225; gpcr
- SLC6A3 (solute carrier family 6 member 3): pKi 5.292; transporter
- CYP2C19 (cytochrome P450 family 2 subfamily C member 19): pIC50 5.3; enzyme
- SLC6A2 (solute carrier family 6 member 2): pKi 5.229; transporter
- KDM1A (lysine demethylase 1A): pKi 4.6; enzyme
- CYP2A6 (cytochrome P450 family 2 subfamily A member 6): pKi 7.187; enzyme
